Disease: arthritis
Species: Rattus norvegicus
Database: Alliance of Genome Resources disease annotations
Description: A bone inflammation disease that involves a response to irritation or injury, characterized by joint pain, swelling, stiffness located in joint.
Identifier: DOID:848
Synonyms: arthritides; inflammatory disorder of joint; polyarthritis
Parent terms: is a bone inflammation disease; is a arthropathy
Child terms with annotated genes: Blau syndrome (1); autoimmune interstitial lung, joint, and kidney disease (2); chondrocalcinosis (1); gout (18); rheumatic fever (34); ankylosing spondylitis (42); rheumatoid arthritis (198); septic arthritis (18); osteoarthritis (152); psoriatic arthritis (15)
Evidence codes: IAGP association of genotype and phenotype; IDA direct assay; IEA electronic annotation; IEP expression pattern; IMP mutant phenotype

Associated genes (196):
- Cd44: marker, IEP PMID:8639178
- Nos3: marker, IEP PMID:29337196
- Cd40lg (CD40 ligand): marker, IEP PMID:22611405 | implicated, IDA PMID:27218142
- Mmp9: marker, IEP PMID:17463159
- RT1-Db1: implicated via orthology, IEA based on HLA-DRB1 (Hsa)
- Cpox: marker, IEP PMID:9173682
- Ccl3: marker, IEP PMID:17052673
- Bdkrb1: implicated, IMP PMID:15001555
- Havcr2: marker, IEP PMID:25264706
- Pomc: marker, IEP PMID:25102697
- Cbl: implicated, IDA PMID:16984225
- Pam (peptidylglycine alpha-amidating monooxygenase): implicated, IDA PMID:17138865
- Arrb1: marker, IEP PMID:20965243
- Nr3c1: marker, IEP PMID:30967782
- RT1-CE16 (RT1 class I, locus CE16): implicated via orthology, IEA based on HLA-B (Hsa)
- Gli1: marker, IEP PMID:25821409
- Adam17: marker, IEP PMID:23897050
- Csf1: marker, IEP PMID:32510872
- Fgf8: implicated, IMP PMID:18699993
- Itgb3: implicated, IMP PMID:16869003
- Xylt1: marker, IEP PMID:19001053
- Cd40: implicated via orthology, IEA based on CD40 (Hsa)
- Il17f: marker, IEP PMID:30851579
- RT1-Ba: implicated via orthology, IEA based on HLA-DQA1 (Hsa)
- Cd46: implicated via orthology, IEA based on CD46 (Hsa)
- S100a9: marker, IEP PMID:8343166
- Bax: marker, IEP PMID:21199477; IEP PMID:22978269
- Ccr2: marker, IEP PMID:16320322
- Il23r: implicated via orthology, IEA based on IL23R (Hsa)
- Dhodh: implicated, IMP PMID:15182735
- Tnfrsf1b: implicated, IDA PMID:23052485 | implicated via orthology, IEA based on TNFRSF1B (Hsa) | marker, IEP PMID:21690068
- RT1-CE1: implicated via orthology, IEA based on HLA-B (Hsa)
- Ncf1: implicated, IAGP PMID:12461526
- Tlr2: marker, IEP PMID:21725847; IEP PMID:30841475; IEP PMID:32186105; 1 more
- Foxp3: marker, IEP PMID:23643080; IEP PMID:29264841
- Spn: implicated, IMP PMID:7927732
- Adk (adenosine kinase): implicated, IMP PMID:11160636
- Psmb9 (proteasome 20S subunit beta 9): implicated via orthology, IEA based on PSMB9 (Hsa)
- Ptgs1: marker, IEP PMID:22289897
- S100a8 (S100 calcium binding protein A8): marker, IEP PMID:8343166
- Il1rn: marker, IEP PMID:10921508 | implicated via orthology, IEA based on IL1RN (Hsa)
- Cp: marker, IEP PMID:19205849
- Grk2: marker, IEP PMID:28631356; IEP PMID:28653218; IEP PMID:29473135; 1 more
- Cblb: implicated, IMP PMID:16984225
- Cdkn2a: implicated via orthology, IEA based on CDKN2A (Hsa)
- Il10: marker, IEP PMID:19169271; IEP PMID:19193354; IEP PMID:23140046 | implicated, IDA PMID:22052031 | implicated via orthology, IEA based on IL10 (Hsa)
- Timp4: implicated, IMP PMID:12483743
- Nlrp1a: implicated via orthology, IEA based on NLRP1 (Hsa)
- Tjp1: marker, IEP PMID:18848892
- Map3k5: implicated via orthology, IEA based on MAP3K5 (Hsa)
- Apoa4: marker, IEP PMID:10892728
- Gja1: implicated, IMP PMID:23165424
- Gusb: marker, IEP PMID:827200
- Ikbkg (inhibitor of nuclear factor kappa B kinase regulatory subunit gamma): implicated, IDA PMID:16684367
- Arrb2: marker, IEP PMID:20965243
- B2m: implicated via orthology, IEA based on B2M (Hsa)
- Chit1: marker, IEP PMID:35094663
- Il2ra: implicated, IDA PMID:17928458
- Tlr3: marker, IEP PMID:20500834 | implicated, IMP PMID:20500834
- Socs3: marker, IEP PMID:16507131
- Mmp3: marker, IEP PMID:21679445; IEP PMID:24011916; IEP PMID:24244039
- RT1-Bb: implicated via orthology, IEA based on HLA-DQB1 (Hsa)
- Orm1 (orosomucoid 1): marker, IEP PMID:16166348
- Ptges3: marker, IEP PMID:12707354
- Il17a: implicated, IMP PMID:20925596; IDA PMID:21194185 | marker, IEP PMID:21905004; IEP PMID:23377547; IEP PMID:30851579
- Acan: marker, IEP PMID:25821409
- Il13: implicated, IMP PMID:11860705 | implicated via orthology, IEA based on IL13 (Hsa)
- Smo: marker, IEP PMID:25821409
- Tlr4: implicated via orthology, IEA based on TLR4 (Hsa) | marker, IEP PMID:30841475
- Abcc6: marker, IEP PMID:22974786
- Cd59b: implicated, IDA PMID:14519760
- Ccl2: marker, IEP PMID:17052673; IEP PMID:18726678 | implicated, IMP PMID:18292571; IDA PMID:24583103
- Cx3cl1: marker, IEP PMID:11465708
- Cabin1: implicated via orthology, IEA based on CABIN1 (Hsa)
- Flt3: implicated, IAGP PMID:10857786
- Parp1: implicated via orthology, IEA based on PARP1 (Hsa)
- Ptgir: marker, IEP PMID:11207665
- Myod1: marker, IEP PMID:23781298
- Il18: implicated, IMP PMID:15147345 | marker, IEP PMID:19096963
- RT1-A1: implicated via orthology, IEA based on HLA-B (Hsa)
- Jak1: implicated, IMP PMID:29452839
- Tnfrsf11b: marker, IEP PMID:16696922; IEP PMID:24066131
- Klkb1: marker, IEP PMID:9783057 | implicated, IMP PMID:22739815
- Ctsk: marker, IEP PMID:15353610
- Cdkn2b: implicated via orthology, IEA based on CDKN2A (Hsa)
- Cxcl1: marker, IEP PMID:19096963
- Itga4 (integrin subunit alpha 4): implicated, IMP PMID:12969328
- Mif: implicated, IDA PMID:10765927
- Fcgr1a: implicated via orthology, IEA based on FCGR1A (Hsa) | marker, IEP PMID:32510872
- Grin3a: marker, IEP PMID:24206074
- Vim (vimentin): implicated, IDA PMID:7516431
- Shh: marker, IEP PMID:25821409
- Mmp1: marker, IEP PMID:24011916 | implicated, IDA PMID:21108488; IDA PMID:21288455
- RT1-CE11: implicated via orthology, IEA based on HLA-B (Hsa)
- Cx3cr1: marker, IEP PMID:11465708; IEP PMID:17123734
- Ptch1: marker, IEP PMID:25821409
- Ccr5 (C-C motif chemokine receptor 5): marker, IEP PMID:14674010; IEP PMID:22289897
- Il1b: marker, IEP PMID:23140046; IEP PMID:24028507; IEP PMID:29408684 | implicated, IDA PMID:21557995
- Ahcy: implicated, IDA PMID:11123369
- Itgb2: implicated, IMP PMID:8881759
- Cd46l1: implicated via orthology, IEA based on CD46 (Hsa)
- Nos2: implicated, IMP PMID:12826065
- Ahr: implicated, IDA PMID:26221077
- Cnr2: implicated, IMP PMID:18075852
- Igf1: marker, IEP PMID:19246225
- Ctsb (cathepsin B): marker, IEP PMID:17195213
- Nras: marker, IEP PMID:18706093
- Ccl5: implicated, IMP PMID:9637726 | marker, IEP PMID:17052673
- Drd2: marker, IEP PMID:23762129 | implicated, IDA PMID:23762129
- Ccr1: marker, IEP PMID:14674010
- Lgals3: marker, IEP PMID:16507131
- RT1-CE14: implicated via orthology, IEA based on HLA-B (Hsa)
- Cxcl6: implicated, IMP PMID:10358204
- Il1a: implicated, IDA PMID:20379758 | marker, IEP PMID:19169271
- Gpi: implicated via orthology, IEA based on GPI (Hsa)
- Npsr1: implicated, IMP PMID:24884567
- Btk: implicated, IMP PMID:22228807; IMP PMID:32083858
- Ace: marker, IEP PMID:20213806
- Anxa2: implicated, IMP PMID:24819400
- Aoc3: implicated, IMP PMID:16947396
- Anxa1: implicated, IMP PMID:10403283
- Nts: marker, IEP PMID:8518953
- Ikbkb (inhibitor of nuclear factor kappa B kinase subunit beta): implicated, IMP PMID:19652024
- Jak2: implicated, IDA PMID:22800927; IDA PMID:23711144
- Ctla4 (cytotoxic T-lymphocyte-associated protein 4): implicated, IMP PMID:22354915 | implicated via orthology, IEA based on CTLA4 (Hsa)
- Il20: implicated, IMP PMID:20722035
- Il15: implicated via orthology, IEA based on IL15 (Hsa)
- RT1-A2 (RT1 class Ia, locus A2): implicated via orthology, IEA based on HLA-B (Hsa)
- Csf1r: implicated, IMP PMID:18434589
- Mtor: marker, IEP PMID:22391142
- Adam10: marker, IEP PMID:23897050
- Tgfbr2: marker, IEP PMID:9010265
- P2ry12 (purinergic receptor P2Y12): implicated, IMP PMID:22028806
- Igfbp3: marker, IEP PMID:14642797
- Pdyn: marker, IEP PMID:25102697
- Tnf (tumor necrosis factor): implicated, IDA PMID:23052485 | marker, IEP PMID:19169271; IEP PMID:21690068; IEP PMID:23140046; 3 more
- Serpinc1: marker, IEP PMID:22781611
- Hspd1: implicated, IDA PMID:10882416; IDA PMID:15529360
- Abcb1a: marker, IEP PMID:17827786; IEP PMID:19152228
- Gc: implicated via orthology, IEA based on GC (Hsa)
- Myog: implicated, IDA PMID:23781298
- Xdh: marker, IEP PMID:25870945
- Ptges: marker, IEP PMID:12707354
- Stat3: implicated, IDA PMID:23711144
- Faslg: implicated, IMP PMID:22354915
- Stat1: implicated, IDA PMID:14674010
- Fos: marker, IEP PMID:24186846
- Cd4: implicated, IMP PMID:12010568
- Abcg2: marker, IEP PMID:19152228
- Atic: implicated, IMP PMID:17408934
- Slpi: marker, IEP PMID:10449524; IEP PMID:9744360
- Jak3: marker, IEP PMID:21434883 | implicated, IMP PMID:18234077; IMP PMID:25762693
- Adipoq: marker, IEP PMID:21681567 | implicated via orthology, IEA based on ADIPOQ (Hsa)
- Il6: marker, IEP PMID:24028507 | implicated, IMP PMID:23503893; IDA PMID:8607900
- Kyat1: implicated, IMP PMID:16984225
- Hmgb1: marker, IEP PMID:12384917
- Crhr1: implicated, IMP PMID:17550594
- Ptgs2: implicated, IMP PMID:18758904 | marker, IEP PMID:22289897
- RT1-M10-ps4: implicated via orthology, IEA based on HLA-B (Hsa)
- RT1-CE2: implicated via orthology, IEA based on HLA-B (Hsa)
- RT1-B: implicated via orthology, IEA based on HLA-DQB1 (Hsa)
- Mmp13: implicated, IDA PMID:11435459 | marker, IEP PMID:24244039
- Csk: implicated, IMP PMID:10411542
- Il2: implicated, IDA PMID:2492102 | marker, IEP PMID:19169271
- Hp: marker, IEP PMID:12801280; IEP PMID:15899029
- Ptger4: marker, IEP PMID:11207665; IEP PMID:29473135 | implicated, IMP PMID:18287210
- Tnfrsf1a: implicated, IDA PMID:23052485 | marker, IEP PMID:21690068
- Crp (C-reactive protein): implicated via orthology, IEA based on CRP (Hsa)
- Ccn1: implicated, IMP PMID:27653023
- Drd1: marker, IEP PMID:23762129 | implicated, IDA PMID:23762129
- Esr2: implicated, IDA PMID:16269464
- Akt1: implicated, IDA PMID:22391142
- RT1-Db2: implicated via orthology, IEA based on HLA-DRB1 (Hsa)
- Ifng: implicated, IMP PMID:12412757
- C3: implicated, IDA PMID:7347767
- Fcgr3a: implicated via orthology, IEA based on FCGR3A (Hsa)
- Hif1a: implicated, IDA PMID:21679445
- Nlrp1b: implicated via orthology, IEA based on NLRP1 (Hsa)
- A2m: marker, IEP PMID:6163339
- Ptpn22: marker, IEP PMID:24998229
- RT1-M2: implicated via orthology, IEA based on HLA-B (Hsa)
- H2-m10.6l: implicated via orthology, IEA based on HLA-B (Hsa)
- Tgfb1: marker, IEP PMID:29763498
- Smad3: marker, IEP PMID:28501981
- Cd28: marker, IEP PMID:18601859
- Ptger2: marker, IEP PMID:29473135; IEP PMID:11207665
- Vip: implicated, IDA PMID:19055696
- Mir152: marker, IEP PMID:25194984
- Kng2: marker, IEP PMID:1996642; IEP PMID:9214434
- Csf3: implicated via orthology, IEA based on CSF3 (Hsa)
- Il6st: implicated via orthology, IEA based on IL6ST (Hsa)
- C5: implicated, IMP PMID:12355496
- Bcl2: marker, IEP PMID:21199477; IEP PMID:22978269
- RT1-S3: implicated via orthology, IEA based on HLA-B (Hsa)
- Grin1: marker, IEP PMID:24206074
- Il4: marker, IEP PMID:23140046 | implicated via orthology, IEA based on IL4 (Hsa) | implicated, IMP PMID:16869003

Further genes annotated to more specific terms (290):
Gstt1, Twist1, Lta, Tyrobp, Lef1, Efemp2, Col2a1, Mifl3, Tab3, Efemp1, Cast, Mapk3, Hmgb1l5, Ifna1, Mmp14, Bmpr1a, Zap70, Sema3c, Bax-ps2, Mmp1b, Eef1a1, Becn1, Gh1, Anxa5, Lepr,
Ang2, Casp7, Adamts14, Ulk1, Clec16a, Cd244, Adrb3, Hmgb1-ps33, Lrpap1, Cd209d, Tnfsf13b, Copa, Tab2, mt-Nd1, Tap1, Cyp19a1, Flt1, Ccr3, Itpa, Atf6, Hmox1, Ngf, Ar, Adamts5, Mir34a,
Pla2g7, St14, Inhba, Dnmt1, Epo, F2, Vegfa, Mmp2, Lrrk2, Ca1, Pgf, C4b, Ciita, Zeb1, Stat4, Cd36, Sh2d2a, Ano6, Il6r, Foxo3, Irf5, Cd209a, Abcg3l4, Tlr5, Zfp36,
Hbp1, Enpp1, Ccl22, Ghr, Cd209al1, Plaur, Hmgb2l2, Map3k14, Ncam1, Dnmt3b, Ager, Eif2ak3, Cxcr3, Hnrnph1, Col3a1, Apoe, Mthfr, Mmp8, E2f1, Bst2, Fas, Cd209c, Pon1, Vcam1, Hmgb1-ps8,
Bad, Tent5a, Mifl2, Dll4, Chrna7, Sod2, Abcg3, Mir23b, Muc5ac, Thbd, Cav1, Trem1, Rorc, Nfatc1, Bdnf, Id3, Nod2, Mif-ps1, Adam12, Bmp7, Bmp4, Mir146a, Gstm1, Slc17a3, Map1lc3a,
Dnase2, Gdf5, Slc22a4, Gstm2, Casp3, Erg, Pecam1, Ankh, Hmgb2l1, Casp9, Hspa5, Oas2, Hmgb2, Lbp, Slc11a1, Col10a1, Cd209e, Hgf, Kl, Penk, Tnfsf10, Ncf4, Jag1, Hspa9, Igf1r,
Ccl12, Ern1, Pstpip1, Il4r, Esr1, Acta2, Ccr7, Mbl2, Irak1, Col1a1, Mill1, Hmgb1l2, Lpar1, Ncor2, Spp1, Casp6, Esco2, Prps1, Mir155, Ddr2, Gsr, Lacc1, Tgfbr1, Lrp5, Ang,
Atp7a, Nfkbil1, Socs1, Clec3b, LOC120102174, Tyms, Col11a1, Cd80, Nefl, Nfkbia, Gdnf, Egr1, Thbs1, Notch4, Ddit3, Serpina1, Hspb1, Dkk1, Syvn1, Dgat2, Ccr1l1, Aspn, Il3, Ihh, Slc26a2,
Fgfr1, Zeb2, Fcgr2al1, Epas1, Edn1, Ins1, Il5, Abcg3l2, Cebpb, Tap2, Trpv4, Txlna, Errfi1, Chi3l1, Mbd4, Grk5, Aire, Prps1l3, Gapdh, Ins2, Hmgb2-ps6, Col9a1, Uox, Cd209el1, Napepld,
Kmt2c, Rps6, Mifl4, Kif5a, Matn3, Frzb, Pdgfb, Vdr, Ccl4, Snai1, Fn1, Traf3ip2, Lep, Hspd1l1, Bag6, Icam1, Tgfa, Pik3r1, Casp12, Ctnnb1, Kat2b, Gsn, Muc16, Selp, Eln,
Bglap, Umod, Ncf2, Casp8, Hspa4, Fcgr2a, Trpa1, Cd209al3, Muc1, Igf2, Hmgb1-ps34, Azgp1, Hspa1a, Oprm1, Cd244l1, Ca2, Trpv1, Il33, Hfe, Tnfrsf10b, Mbd2, Cilp, Sele, Reg1a, Map1lc3b,
Esco2-ps2, Satb1, Hnrnpa2b1, Kdm5a, A1cf, Btnl2, Muc19, Hprt1, Hsp90aa1, Grk6, Adamts4, Myl3, Bmp2, Cyp1a1, Ccr4
